Set: sequence-specific double-stranded DNA binding (GO:1990837)
Species: Danio rerio
Database: FishEnrichr library GO Molecular Function 2018
Set type: genes annotated to a Gene Ontology molecular function

Genes (118):
- nfe2l2b (nfe2 like bZIP transcription factor 2b)
- puraa (purine-rich element binding protein Aa)
- her12 (hairy-related 12)
- her13 (hairy-related 13)
- nr1i2 (nuclear receptor subfamily 1, group I, member 2)
- orc2 (origin recognition complex, subunit 2)
- mef2aa (myocyte enhancer factor 2aa)
- hes6 (hes family bHLH transcription factor 6)
- srfb (serum response factor b)
- per1b (period circadian clock 1b)
- pparaa (peroxisome proliferator-activated receptor alpha a)
- hes1 (hes family bHLH transcription factor 1)
- pola1 (polymerase (DNA directed), alpha 1)
- her1 (hairy-related 1)
- rargb (retinoic acid receptor, gamma b)
- jmjd1ca (jumonji domain containing 1Ca)
- her15
- her7 (hairy and enhancer of split related-7)
- helt (helt bHLH transcription factor)
- crip1 (cysteine rich protein 1)
- her11 (hairy-related 11)
- nr1d2b (nuclear receptor subfamily 1, group D, member 2b)
- thrb (thyroid hormone receptor beta)
- hey2 (hes related family bHLH transcription factor with YRPW motif 2)
- cdc6 (cell division cycle 6 homolog (S. cerevisiae))
- hes3 (hes family bHLH transcription factor 3)
- her5 (hairy-related 5)
- raraa (retinoic acid receptor, alpha a)
- bhlhe40 (basic helix-loop-helix family, member e40)
- hnrnpabb (heterogeneous nuclear ribonucleoprotein A/Bb)
- nfe2l2a (nfe2 like bZIP transcription factor 2a)
- ppardb (peroxisome proliferator-activated receptor delta b)
- heyl (hes related family bHLH transcription factor with YRPW motif like)
- mef2ca (myocyte enhancer factor 2ca)
- per2 (period circadian clock 2)
- six6a (SIX homeobox 6a)
- her8a (hairy-related 8a)
- six2a (SIX homeobox 2a)
- hnrnpd (heterogeneous nuclear ribonucleoprotein D)
- six1a (SIX homeobox 1a)
- nr1d1 (nuclear receptor subfamily 1, group d, member 1)
- her8
- orc3 (origin recognition complex, subunit 3)
- sfpq (splicing factor proline/glutamine-rich)
- bach1b (BACH transcriptional regulator 1b)
- per3 (period circadian clock 3)
- kdm3b (lysine demethylase 3B)
- foxh1 (forkhead box H1)
- hey1 (hes related family bHLH transcription factor with YRPW motif 1)
- rarga (retinoic acid receptor gamma a)
- cdc45 (CDC45 cell division cycle 45 homolog (S. cerevisiae))
- foxk2
- nfe2l1b (nfe2 like bZIP transcription factor 1b)
- mcm10 (minichromosome maintenance 10 replication initiation factor)
- pparab (peroxisome proliferator-activated receptor alpha b)
- six7 (SIX homeobox 7)
- purab (purine-rich element binding protein Ab)
- hif1al (hypoxia inducible factor 1 subunit alpha, like)
- her2 (hairy-related 2)
- mafk (MAF bZIP transcription factor K)
- nr1h5 (nuclear receptor subfamily 1, group H, member 5)
- hif1ab (hypoxia inducible factor 1 subunit alpha b)
- six1b (SIX homeobox 1b)
- vdra (vitamin D receptor a)
- orc1 (origin recognition complex, subunit 1)
- mef2d (myocyte enhancer factor 2d)
- nr1h4 (nuclear receptor subfamily 1, group H, member 4)
- six3a (SIX homeobox 3a)
- msh3 (mutS homolog 3 (E. coli))
- thrab (thyroid hormone receptor alpha b)
- nfe2 (nuclear factor, erythroid 2)
- pparg (peroxisome proliferator-activated receptor gamma)
- six4b (SIX homeobox 4b)
- nr5a1b (nuclear receptor subfamily 5, group A, member 1b)
- her4.1 (hairy-related 4, tandem duplicate 1)
- six6b (SIX homeobox 6b)
- hes4 (hes family bHLH transcription factor 4)
- si:ch211-161h7
- nr5a1a (nuclear receptor subfamily 5, group A, member 1a)
- jmjd1cb (jumonji domain containing 1Cb)
- foxa2 (forkhead box A2)
- nfe2l1a (nfe2 like bZIP transcription factor 1a)
- purba (purine-rich element binding protein Ba)
- fev (FEV transcription factor, ETS family member)
- epas1b (endothelial PAS domain protein 1b)
- nr1d4a (nuclear receptor subfamily 1, group D, member 4a)
- si:ch211-262e15
- six4a (SIX homeobox 4a)
- nr5a5 (nuclear receptor subfamily 5, group A, member 5)
- nr1h3 (nuclear receptor subfamily 1, group H, member 3)
- six5 (SIX homeobox 5)
- nr1d4b (nuclear receptor subfamily 1, group D, member 4b)
- vdrb (vitamin D receptor b)
- rarab (retinoic acid receptor, alpha b)
- orc4 (origin recognition complex, subunit 4)
- pspc1 (paraspeckle component 1)
- srfa (serum response factor a)
- nr5a2 (nuclear receptor subfamily 5, group A, member 2)
- six9 (SIX homeobox 9)
- hnrnpaba (heterogeneous nuclear ribonucleoprotein A/Ba)
- foxk1 (forkhead box K1)
- hnrnpdl (heterogeneous nuclear ribonucleoprotein D like)
- hes2
- purbb (purine-rich element binding protein Bb)
- six2b (SIX homeobox 2b)
- purg (purine-rich element binding protein G)
- nono (non-POU domain containing, octamer-binding)
- pparda (peroxisome proliferator-activated receptor delta a)
- bmal1a (basic helix-loop-helix ARNT like 1a)
- nfe2l3 (nfe2 like bZIP transcription factor 3)
- foxa1 (forkhead box A1)
- six3b (SIX homeobox 3b)
- orc6 (origin recognition complex, subunit 6)
- bhlhe41 (basic helix-loop-helix family, member e41)
- thraa (thyroid hormone receptor alpha a)
- orc5 (origin recognition complex, subunit 5)
- foxn1 (forkhead box N1)
- per1a (period circadian clock 1a)
